# Cell body

Organism: Homo sapiens
Source: Enrichr library Jensen COMPARTMENTS
Set type: proteins located in a subcellular compartment
Resource: http://compartments.jensenlab.org/

Genes (463):
BRINP1, FBXO31, RDH5, SLC4A10, RAC3, TBX21, ARG1, KCNB1, CCT2, KCNA2, OPRK1, NEURL1, KCNH1, NDEL1, ASTN2, SERPINF1, CREB3, PPP1R1B, OMP, GNAZ, USP33, KLHL17, CHRNA3, KCND2, ATP13A2,
PPT1, SKOR1, HSP90AA1, CYBA, CNKSR2, ELOVL5, CCN3, BRINP3, DLG3, AZIN2, CHRM2, NTRK1, DPYSL2, CPLX1, SLC8A2, DISC1, GNAQ, RUFY3, CPNE6, FADD, CNR2, AIF1, SLC25A27, PPP5C, NCF1,
CX3CR1, BMPR1B, CYBB, GRIK2, SEZ6L, RET, TGFB3, PDE10A, PVALB, ARHGEF2, LPAR1, SNPH, FKBP4, CAMK2N1, CPNE5, PSEN2, MYO1D, MYO5A, SYT5, SLC4A8, PMM1, GTF2I, SYT11, DDC, SHPK,
TIMP2, KCNA1, APOE, KCNJ14, LRP1, HDAC6, CPLX2, PDE9A, CCT8, NGB, HCFC1, RBM8A, SNCG, VTI1A, EPHA4, CCR2, STRN, SMN2, PTPRN, BRS3, SMN1, CALB1, CRYAB, CACNA1F, NF2,
CCK, ACTA1, TCP1, PJVK, KCNE3, AGRP, NTSR1, RPTOR, ATP2B2, LSM1, GLRA3, ACTG2, A8K854, SLC8A3, GOT2, HPCA, AKAP9, SHTN1, CCT3, KNDC1, DAB2IP, PPP1CA, STRN3, RBFOX3, S100B,
YKT6, TRPV1, TANC1, SLC17A8, IAPP, BRAF, PRKAR2B, MT-ND1, KLHL24, TLR2, KNCN, ASIC2, APOD, UCHL1, P2RY1, DAB1, EPHA7, SLC1A3, RAPGEF2, MAPK8IP1, MTOR, SPTBN4, TACR3, PLK3, ZPR1,
DRD2, UNC5A, RAB5A, TUBB3, CASP8, NRSN1, ELK1, RTN4R, ADORA1, RAP1GAP, DHODH, NPFF, CANX, ATP2B1, KCNC3, GAL, PACRG, IL6ST, HCN3, KISS1, DPYSL5, SYNPO, APBB1, KCNJ2, PTPRF,
PCSK2, ERMN, SLC31A1, ENO2, RIC3, CRIPT, TPX2, ITPR3, MAPK8IP2, GFAP, STAU1, SOS1, CALCA, PARK7, KATNB1, CAMK2D, GLRX2, ALCAM, MUL1, ACTA2, EPO, UBXN1, RGS8, PDYN, ACTC1,
CACNA1B, TUBB, ZPBP2, HPN, SNAP47, RAB8A, RLBP1, AGFG1, GNAI2, CXADR, GLRA1, SIAH2, CRH, MAP1S, PTBP2, MCRS1, NSMF, HOMER2, TGFB2, FLNA, GNRH1, PDE1A, TMPRSS5, RIN1, PAFAH1B1,
GABARAP, AURKA, ADA, P2RX4, SLC5A7, SRSF10, BGLAP, GIP, CIB1, FZD3, TTLL7, TMEM100, MYO10, GNB3, SRD5A1, KCNAB1, C4A, ANXA3, HTR5A, ATP7A, TRPM5, ANG, STAR, EZR, CCT5,
PTPN13, CHRNA4, EPHA5, FRMD7, SRCIN1, CACNA1A, SLC12A5, RACK1, APOB, PSD2, PNOC, TNFRSF1B, PRKCZ, CRHBP, TRPM2, EFNA2, SYNDIG1, RDH10, BRINP2, KCNB2, PPP1R9A, PSEN1, CDK5, GRIK5, OPRM1,
PAM, TRPM4, NUMA1, NDN, CACYBP, GABRA2, ASTN1, ARHGEF7, NRGN, KLHL1, GNB1, GRIA1, SEZ6, CIT, STMN2, FUS, DRP2, IFNG, RPL28, NAXE, TXN2, COBL, IGSF9B, FLRT1, HSPA1L,
GSK3B, TIAM1, SRR, CTSV, CAD, SPTBN2, CASP5, MAGOHB, SLC38A2, AMFR, NQO1, PTPRK, PDE11A, KCNN3, SLC6A3, NRP1, CHRNA10, HTR3A, CSNK1E, CNN3, CCT4, RIT2, LRRK2, LRP6, PMM2,
PENK, FMR1, ASS1, CNGA3, SLC1A4, MPL, AMIGO1, SMURF1, DVL1, PLXDC1, PODXL, SNCAIP, OLFM1, PINK1, S100A5, CRTC1, NEUROG1, KCNN2, UBB, DGKI, P2RX7, SST, DDN, CCT7, VPS16,
P2RX3, BMPR2, DENND1A, VTI1B, RAB17, NCDN, SIRT2, ATXN10, MAPK1, BRD1, CYGB, GRIN3B, ENDOG, DPYSL3, GNAO1, TRPV2, COMT, GLRX5, SOD1, PDE1B, KCNJ11, PICALM, EEF1A2, MYH10, BMPR1A,
UCN, EFHC1, ASCL1, PDPK1, GNB2, NRSN2, SLC38A7, PPARGC1A, CDC42, KLHL14, PARD3, GRIK3, KIF5A, RPE65, ADNP, TGFB1, MAPT, LRP8, RGS10, LZTS1, KCND1, TRPC5, PHAX, ITGA1, ITGA8,
CCR4, GPM6A, GRK4, PURA, GDPD5, CNTNAP2, SORT1, MBP, HTR2A, POLR2M, GNG3, EPHB2, CDK5R1, DNER, KCNC2, CST3, CPE, RPS6, LRIT3, TH, ADAM21, NRXN1, GRIN3A, GLUL, INPP5F,
RARA, KCNK2, GNAT1, ILK, MAP2K4, TAC1, SHANK2, HIP1R, ZNF385A, ADCY10, FABP7, CNTN2, BAIAP2, RRM1, NAIP, CTNND2, ACSL4, TUBB4A, PTK2B, GABRA5, BPTF, ALS2, GLRA4, KCNK1, TMPRSS3,
TOP1, LAMP1, NRG1, INHA, ACVRL1, NLRP1, KCNC1, LRP4, EIF4A3, CYP17A1, ENC1, PI4K2A, NDUFS7
